# MYCBP2

Organism: Homo sapiens
Source: miEAA, miRTarBase mature

microRNAs (16):
- hsa-miR-126-5p
- hsa-miR-148a-3p
- hsa-miR-15b-5p
- hsa-miR-17-5p
- hsa-miR-183-5p
- hsa-miR-196a-5p
- hsa-miR-21-5p
- hsa-miR-377-3p
- hsa-miR-4742-3p
- hsa-miR-4795-3p
- hsa-miR-487a-3p
- hsa-miR-493-3p
- hsa-miR-496
- hsa-miR-606
- hsa-miR-6083
- hsa-miR-92a-3p
